Gene set: 20547991-ST1
Species: Homo sapiens
Database: Harmonizome dataset GeneSigDB Published Gene Signatures
Study: PMID:20547991
Link: http://genesigdb.org/genesigdb/signaturedetail.jsp?signatureId=20547991-ST1
Set type: PubMedID
Association: gene-PubMedID associations by PubMedID of publication reporting gene signature
Measurement: association by data aggregation

Genes (58):
- ALPP (alkaline phosphatase, placental)
- APEX1 (apurinic/apyrimidinic endodeoxyribonuclease 1)
- BST2 (bone marrow stromal cell antigen 2)
- CCDC93 (CCC complex scaffolding subunit CCDC93)
- CCL4 (C-C motif chemokine ligand 4)
- CCN1 (cellular communication network factor 1)
- CD1D (CD1d molecule)
- DAD1 (defender against cell death 1)
- ECHS1 (enoyl-CoA hydratase, short chain 1)
- ENG (endoglin)
- GBP1 (guanylate binding protein 1)
- GFI1 (growth factor independent 1 transcriptional repressor)
- GGH (gamma-glutamyl hydrolase)
- GNAI3 (G protein subunit alpha i3)
- GUCY1B1 (guanylate cyclase 1 soluble subunit beta 1)
- HDAC1 (histone deacetylase 1)
- HLA-A (major histocompatibility complex, class I, A)
- HLA-B (major histocompatibility complex, class I, B)
- HMGN2 (high mobility group nucleosomal binding domain 2)
- IDUA (alpha-L-iduronidase)
- LDHA (lactate dehydrogenase A)
- LGMN (legumain)
- MADCAM1 (mucosal vascular addressin cell adhesion molecule 1)
- MGST2 (microsomal glutathione S-transferase 2)
- MGST3 (microsomal glutathione S-transferase 3)
- MMP7 (matrix metallopeptidase 7)
- MTAP (methylthioadenosine phosphorylase)
- NMI (N-myc and STAT interactor)
- PCTP (phosphatidylcholine transfer protein)
- PDIA4 (protein disulfide isomerase family A member 4)
- PMS1 (PMS1 homolog 1, mismatch repair system component)
- POSTN (periostin)
- PPP1CC (protein phosphatase 1 catalytic subunit gamma)
- PRAME (PRAME nuclear receptor transcriptional regulator)
- PSTPIP1 (proline-serine-threonine phosphatase interacting protein 1)
- RAD21 (RAD21 cohesin complex component)
- RAN (RAN, member RAS oncogene family)
- RCN2 (reticulocalbin 2)
- RGS1 (regulator of G protein signaling 1)
- ROS1 (ROS proto-oncogene 1, receptor tyrosine kinase)
- SAT1 (spermidine/spermine N1-acetyltransferase 1)
- SEH1L (SEH1 like nucleoporin)
- SEMA3F (semaphorin 3F)
- SERPINF2 (serpin family F member 2)
- SH3BGRL (SH3 domain binding glutamate rich protein like)
- SKP1 (S-phase kinase associated protein 1)
- SMC1A (structural maintenance of chromosomes 1A)
- SNCA (synuclein alpha)
- SPARC (secreted protein acidic and cysteine rich)
- SRGN (serglycin)
- TM9SF1 (transmembrane 9 superfamily member 1)
- TNF (tumor necrosis factor)
- UNC119B (unc-119 lipid binding chaperone B)
- USP9X (ubiquitin specific peptidase 9 X-linked)
- VEGFA (vascular endothelial growth factor A)
- VTN (vitronectin)
- WAS (WASP actin nucleation promoting factor)
- WFDC2 (WAP four-disulfide core domain 2)
